Organism: Homo sapiens
Source: miEAA, miRWalk GO mature

microRNAs (13):
- hsa-miR-18a-3p
- hsa-miR-615-3p
- hsa-miR-155-5p
- hsa-miR-375-3p
- hsa-miR-320a-3p
- hsa-miR-149-5p
- hsa-miR-32-5p
- hsa-miR-186-5p
- hsa-miR-484
- hsa-miR-335-5p
- hsa-miR-98-5p
- hsa-miR-92a-3p
- hsa-miR-99a-5p

microRNA set: GO0017119 golgi transport complex
